Organism: Homo sapiens
Source: Harmonizome dataset Pathway Commons Protein-Protein Interactions
Set type: interacting protein
Association: protein-protein associations from low-throughput or high-throughput protein-protein interaction data
Measurement: association by data aggregation

Genes (73):
- CCND1 (cyclin D1)
- CCDC85B (coiled-coil domain containing 85B)
- UBE2S (ubiquitin conjugating enzyme E2 S)
- NFKB2 (nuclear factor kappa B subunit 2)
- UBOX5 (U-box domain containing 5)
- UBC (ubiquitin C)
- PRKAA1 (protein kinase AMP-activated catalytic subunit alpha 1)
- RNF166 (ring finger protein 166)
- BEND5 (BEN domain containing 5)
- MDM4 (MDM4 regulator of p53)
- CBLC (Cbl proto-oncogene C)
- CARD11 (caspase recruitment domain family member 11)
- TRAF2 (TNF receptor associated factor 2)
- SCNN1A (sodium channel epithelial 1 subunit alpha)
- TRIM63 (tripartite motif containing 63)
- TRAF6 (TNF receptor associated factor 6)
- LRSAM1 (leucine rich repeat and sterile alpha motif containing 1)
- TRIM54 (tripartite motif containing 54)
- TRIM46 (tripartite motif containing 46)
- HOOK2 (hook microtubule tethering protein 2)
- PCGF6 (polycomb group ring finger 6)
- CASP8 (caspase 8)
- BEGAIN (brain enriched guanylate kinase associated)
- TRAIP (TRAF interacting protein)
- RNF144B (ring finger protein 144B)
- APP (amyloid beta precursor protein)
- MALT1 (MALT1 paracaspase)
- TRIM5 (tripartite motif containing 5)
- SCNN1B (sodium channel epithelial 1 subunit beta)
- TRIM74 (tripartite motif containing 74)
- KRT15 (keratin 15)
- CRY1 (cryptochrome circadian regulator 1)
- EGFR (epidermal growth factor receptor)
- MDM2 (MDM2 proto-oncogene)
- TNFRSF1A (TNF receptor superfamily member 1A)
- MNAT1 (MNAT1 component of CDK activating kinase)
- ERBB2 (erb-b2 receptor tyrosine kinase 2)
- TRIM27 (tripartite motif containing 27)
- USP21 (ubiquitin specific peptidase 21)
- MAP3K7 (mitogen-activated protein kinase kinase kinase 7)
- UBA52 (ubiquitin A-52 residue ribosomal protein fusion product 1)
- RNF126 (ring finger protein 126)
- RIPK1 (receptor interacting serine/threonine kinase 1)
- DTX3 (deltex E3 ubiquitin ligase 3)
- MAP3K2 (mitogen-activated protein kinase kinase kinase 2)
- BAP1 (BRCA1 associated deubiquitinase 1)
- HNF4A (hepatocyte nuclear factor 4 alpha)
- IKBKG (inhibitor of nuclear factor kappa B kinase regulatory subunit gamma)
- RNF11 (ring finger protein 11)
- TRIM34 (tripartite motif containing 34)
- RAD18 (RAD18 E3 ubiquitin protein ligase)
- RBCK1 (RANBP2-type and C3HC4-type zinc finger containing 1)
- PLA2G2A (phospholipase A2 group IIA)
- TRIM9 (tripartite motif containing 9)
- TRIM21 (tripartite motif containing 21)
- BRCA1 (BRCA1 DNA repair associated)
- UBB (ubiquitin B)
- FASN (fatty acid synthase)
- ZNF598 (zinc finger protein 598, E3 ubiquitin ligase)
- TRADD (TNFRSF1A associated via death domain)
- RNF125 (ring finger protein 125)
- KCNQ1 (potassium voltage-gated channel subfamily Q member 1)
- RRP15 (ribosomal RNA processing 15 homolog)
- TRIM8 (tripartite motif containing 8)
- TRIM23 (tripartite motif containing 23)
- TRIM35 (tripartite motif containing 35)
- LNX2 (ligand of numb-protein X 2)
- AURKA (aurora kinase A)
- SCNN1G (sodium channel epithelial 1 subunit gamma)
- LONRF1 (LON peptidase N-terminal domain and ring finger 1)
- LONP1 (lon peptidase 1, mitochondrial)
- CCNA1 (cyclin A1)
- TRIM39 (tripartite motif containing 39)

Gene list: USP2
ubiquitin specific peptidase 2. This gene encodes a member of the family of de-ubiquitinating enzymes, which belongs to the peptidase C19 superfamily. The encoded protein is a ubiquitin-specific protease which is required for TNF-alpha (tumor necrosis factor alpha) -induced NF-kB (nuclear factor kB) signaling. This protein deubiquitinates polyubiquitinated target proteins such as fatty acid synthase, murine double minute 2 (MDM2), MDM4/MDMX and cyclin D1. MDM2 and MDM4 are negative regulators of the p53 tumor suppressor and cyclin D1 is required for cell cycle G1/S transition. Multiple alternatively spliced transcript variants encoding different isoforms have been identified. [provided by RefSeq, Aug 2011] (NCBI Entrez Gene Database, 9099)
Link: http://www.ncbi.nlm.nih.gov/gene/9099
